# import into nucleus

Organism: Homo sapiens
Source: Harmonizome dataset GO Biological Process Annotations 2025
Set type: biological process
Association: gene-biological process associations from curated gene annotations
Measurement: association by literature curation

Genes (76):
- ADAR (adenosine deaminase RNA specific)
- AKIRIN2 (akirin 2)
- AKT1 (AKT serine/threonine kinase 1)
- APPL1 (adaptor protein, phosphotyrosine interacting with PH domain and leucine zipper 1)
- APPL2 (adaptor protein, phosphotyrosine interacting with PH domain and leucine zipper 2)
- BACH2 (BACH transcriptional regulator 2)
- BCL3 (BCL3 transcription coactivator)
- CDAN1 (codanin 1)
- CDPF1 (cysteine rich DPF motif domain containing 1)
- CSE1L (chromosome segregation 1 like)
- E2F3 (E2F transcription factor 3)
- EIF4ENIF1 (eukaryotic translation initiation factor 4E nuclear import factor 1)
- FAM53A (family with sequence similarity 53 member A)
- FAM53B (family with sequence similarity 53 member B)
- FAM53C (family with sequence similarity 53 member C)
- HEATR3 (HEAT repeat containing 3)
- HIKESHI (heat shock protein nuclear import factor hikeshi)
- HNRNPA1 (heterogeneous nuclear ribonucleoprotein A1)
- HTATIP2 (HIV-1 Tat interactive protein 2)
- IPO11 (importin 11)
- IPO13 (importin 13)
- IPO4 (importin 4)
- IPO5 (importin 5)
- IPO7 (importin 7)
- IPO8 (importin 8)
- IPO9 (importin 9)
- KPNA1 (karyopherin subunit alpha 1)
- KPNA2 (karyopherin subunit alpha 2)
- KPNA3 (karyopherin subunit alpha 3)
- KPNA4 (karyopherin subunit alpha 4)
- KPNA5 (karyopherin subunit alpha 5)
- KPNA6 (karyopherin subunit alpha 6)
- KPNA7 (karyopherin subunit alpha 7)
- KPNB1 (karyopherin subunit beta 1)
- MAP4K5 (mitogen-activated protein kinase kinase kinase kinase 5)
- MMP12 (matrix metallopeptidase 12)
- NPAP1 (nuclear pore associated protein 1)
- NPM1 (nucleophosmin 1)
- NUP107 (nucleoporin 107)
- NUP133 (nucleoporin 133)
- NUP153 (nucleoporin 153)
- NUP155 (nucleoporin 155)
- NUP188 (nucleoporin 188)
- NUP214 (nucleoporin 214)
- NUP50 (nucleoporin 50)
- NUP62 (nucleoporin 62)
- NUP85 (nucleoporin 85)
- NUP88 (nucleoporin 88)
- NUP93 (nucleoporin 93)
- NUP98 (nucleoporin 98 and 96 precursor)
- NUTF2 (nuclear transport factor 2)
- PHB2 (prohibitin 2)
- POM121 (POM121 transmembrane nucleoporin)
- POM121C (POM121 transmembrane nucleoporin C)
- POM121L2 (POM121 transmembrane nucleoporin like 2)
- PPP1R10 (protein phosphatase 1 regulatory subunit 10)
- PRICKLE1 (prickle planar cell polarity protein 1)
- PTTG1IP (PTTG1 interacting protein)
- RAN (RAN, member RAS oncogene family)
- RANBP17 (RAN binding protein 17)
- RANBP6 (RAN binding protein 6)
- RPAIN (RPA interacting protein)
- SEC13 (SEC13 homolog, nuclear pore and COPII component)
- SIRT6 (sirtuin 6)
- SNUPN (snurportin 1)
- SPRN (shadow of prion protein)
- STAT3 (signal transducer and activator of transcription 3)
- STK24 (serine/threonine kinase 24)
- STK4 (serine/threonine kinase 4)
- SYK (spleen associated tyrosine kinase)
- TERT (telomerase reverse transcriptase)
- TNPO1 (transportin 1)
- TNPO2 (transportin 2)
- TNPO3 (transportin 3)
- TPR (translocated promoter region, nuclear basket protein)
- TSC2 (TSC complex subunit 2)

Link: http://amigo.geneontology.org/amigo/term/GO:0051170
